Organism: Homo sapiens
Source: Harmonizome dataset GeneSigDB Published Gene Signatures
Set type: PubMedID
Association: gene-PubMedID associations by PubMedID of publication reporting gene signature
Measurement: association by data aggregation

Genes (7):
HIP1R SLC2A6 RASGRP3 MYF6 CD9 P2RY14 CD200

Gene list: 19453646-Table4
Study: PMID:19453646
Link: http://genesigdb.org/genesigdb/signaturedetail.jsp?signatureId=19453646-Table4
